microRNA set: CEP97
Species: Homo sapiens
Database: miEAA, miRTarBase mature

microRNAs (116):
hsa-miR-302c-5p, hsa-miR-381-5p, hsa-miR-377-5p, hsa-miR-3165, hsa-miR-4768-3p, hsa-miR-887-5p, hsa-miR-3160-3p, hsa-miR-4791, hsa-miR-363-5p, hsa-miR-30c-1-3p, hsa-miR-450a-5p, hsa-miR-106b-5p, hsa-miR-6766-5p, hsa-miR-3689a-3p, hsa-miR-3658, hsa-miR-4311, hsa-miR-3689b-3p, hsa-miR-6785-5p, hsa-miR-6516-5p, hsa-miR-4537, hsa-miR-448, hsa-miR-6849-5p, hsa-miR-3065-3p, hsa-miR-34b-3p, hsa-miR-552-5p,
hsa-miR-93-5p, hsa-miR-494-3p, hsa-miR-6776-5p, hsa-miR-208a-5p, hsa-miR-1277-5p, hsa-miR-3926, hsa-miR-6086, hsa-miR-6849-3p, hsa-miR-4786-5p, hsa-miR-142-5p, hsa-miR-558, hsa-miR-455-3p, hsa-miR-4433a-3p, hsa-miR-20b-5p, hsa-miR-3689c, hsa-miR-4737, hsa-miR-3681-5p, hsa-miR-665, hsa-miR-30c-2-3p, hsa-miR-3122, hsa-miR-661, hsa-miR-211-5p, hsa-miR-17-5p, hsa-miR-6745, hsa-miR-519c-3p,
hsa-miR-6756-5p, hsa-miR-3913-5p, hsa-miR-7705, hsa-miR-5011-5p, hsa-miR-21-5p, hsa-miR-6780a-5p, hsa-miR-6851-5p, hsa-miR-6089, hsa-miR-3201, hsa-miR-526b-3p, hsa-miR-204-5p, hsa-miR-4728-5p, hsa-miR-7856-5p, hsa-miR-4329, hsa-miR-6779-5p, hsa-miR-6769b-5p, hsa-miR-6500-3p, hsa-miR-769-5p, hsa-miR-376b-5p, hsa-miR-4534, hsa-miR-383-3p, hsa-miR-6840-3p, hsa-miR-548at-5p, hsa-miR-6513-5p, hsa-miR-376c-5p,
hsa-miR-6748-5p, hsa-miR-149-3p, hsa-miR-188-5p, hsa-miR-6866-3p, hsa-miR-6769a-5p, hsa-miR-4802-5p, hsa-miR-5590-3p, hsa-miR-6742-3p, hsa-miR-3609, hsa-miR-4483, hsa-miR-6499-3p, hsa-miR-519a-3p, hsa-miR-519b-3p, hsa-miR-450a-1-3p, hsa-miR-3689d, hsa-miR-106a-5p, hsa-miR-1273h-5p, hsa-miR-519d-3p, hsa-miR-6787-3p, hsa-miR-6888-5p, hsa-miR-20a-5p, hsa-miR-3166, hsa-miR-548ah-5p, hsa-miR-7106-5p, hsa-miR-4686,
hsa-miR-7977, hsa-miR-30b-3p, hsa-miR-6788-5p, hsa-miR-6832-3p, hsa-miR-92a-3p, hsa-miR-4766-5p, hsa-miR-6799-5p, hsa-miR-8082, hsa-miR-3614-5p, hsa-miR-208b-5p, hsa-miR-190a-3p, hsa-miR-510-3p, hsa-miR-6883-5p, hsa-miR-1293, hsa-miR-4796-3p, hsa-miR-6134
